# Ube2q1

Organism: Mus musculus
Source: miEAA, miRTarBase mature

microRNAs (2):
mmu-miR-15a-5p mmu-miR-26a-5p
